# calcium- and calmodulin-dependent protein kinase complex

Organism: Sus scrofa
Source: Gene Ontology annotations
Aspect: cellular component
Evidence codes: IEA electronic annotation

An enzyme complex which in eukaryotes is composed of four different chains: alpha, beta, gamma, and delta. The different isoforms assemble into homo- or heteromultimeric holoenzymes composed of 8 to 12 subunits. Catalyzes the phosphorylation of proteins to O-phosphoproteins.

Genes annotated directly (2):
- CAMK1G (calcium/calmodulin dependent protein kinase IG): part of, IEA
- CAMK2A (calcium/calmodulin dependent protein kinase II alpha): part of, IEA

Identifier: GO:0005954
Synonyms: calcium/calmodulin-dependent protein kinase complex; CAMK2
Parent terms: is a intracellular protein-containing complex; is a catalytic complex
